Organism: Mus musculus
Source: miEAA, miRTarBase mature

microRNAs (9):
mmu-let-7b-5p, mmu-miR-136-5p, mmu-miR-181a-5p, mmu-miR-190a-5p, mmu-miR-34b-5p, mmu-miR-362-5p, mmu-miR-541-5p, mmu-miR-758-3p, mmu-miR-7b-5p

microRNA set: Cacna1e
